GO term: sterol sensor activity
Species: Rattus norvegicus
Database: Gene Ontology annotations
Description: Binding to and responding, e.g. by conformational change, to changes in the cellular level of a sterol.
Identifier: GO:0032935
Synonyms: sterol sensing activity
Parent terms: is a lipid sensor activity
Aspect: molecular function
Evidence codes: ISO sequence orthology; ISS sequence or structural similarity

Genes annotated directly (5):
- Dctn1 (dynactin subunit 1): contributes to, ISO
- Osbpl1a (oxysterol binding protein-like 1A): enables, ISO
- Rab7a (RAB7A, member RAS oncogene family): contributes to, ISO
- Rilp (Rab interacting lysosomal protein): contributes to, ISO
- Slc38a9 (solute carrier family 38, member 9): enables, ISS; ISO
